Phenotype: Right axis deviation
Species: Homo sapiens
Database: Human Phenotype Ontology gene annotations
Description: A kind of abnormal ventricular axis in the EKG whereby the QRS axis falls between +90 degrees and 180 degrees, or beyond +100 degrees if the adult range is used.
Identifier: HP:0033567
Synonyms: Electrical right axis deviation; RAD
Parent terms: is a Abnormal ventricular axis

Genes with this phenotype in their diseases (3):
- GAA (alpha glucosidase): glycogen storage disease II (OMIM:232300, 1/1)
- MYH7 (myosin heavy chain 7): myopathy, myosin storage, autosomal recessive (OMIM:255160, 1/3)
- SOX17 (SRY-box transcription factor 17): primary pulmonary hypertension 7 (OMIM:621248, 4/5)
